# EGR1 H1HESC HG19

Organism: Homo sapiens
Source: ChEA3, ENCODE ChIP-seq library
Content: genes bound by the factor in one ENCODE ChIP-seq experiment

Putative targets (972):
ABCD4, ABT1, ACAD9, ACADVL, ACBD5, ACRBP, ACSL4, ACTL6B, ACTR10, ACTR3, ADAM17, ADAR, ADCY6, ADGRV1, ADPRS, ADRM1, AGA, AGFG1, AGO1, AGO3, AKR7A2, ALDH4A1, ALX1, ALX4, AMDHD2,
AMOTL1, AMOTL2, AMPH, AMZ2, AMZ2P1, ANAPC13, ANGEL1, ANKEF1, ANKRD54, ANKS6, AOX1, AP1S1, AP1S2, AP1S3, AP2A2, AP2M1, AP4E1, APBB2, API5, APPL2, AQR, ARF3, ARHGAP5-AS1, ARHGEF26-AS1, ARID3B,
ARL1, ARL3, ARPC5L, ASB1, ASB6, ASXL1, ATAD2, ATE1, ATG16L1, ATL2, ATP13A1, ATP2A2, ATP2B4, ATP5MK, ATP6V0A2, ATP6V1C1, ATP6V1G1, ATR, ATRN, AUH, AURKAIP1, AVPI1, AXL, B3GALNT2, BABAM2,
BAG1, BANF1, BBS4, BCAS4, BCDIN3D, BCKDK, BCL6, BCS1L, BECN1, BFAR, BLZF1, BMP1, BOK-AS1, BRIX1, BTBD1, BUD13, BZW1, BZW2, C1D, C1QTNF6, C2CD3, CABLES2, CACNB4, CADM3, CAPRIN1,
CAPS2, CARS2, CASZ1, CCAR2, CCDC137, CCDC28B, CCDC39, CCDC62, CCDC88A, CCDC9, CCDC90B, CCNG2, CCNT1, CCT7, CCZ1B, CD164, CD2BP2, CD59, CD63, CDC42EP1, CDC42SE2, CDC73, CDCA7, CDH10, CDIPT,
CDK18, CDK5RAP3, CDKL3, CDON, CEBPA, CELF3, CENPQ, CENPU, CENPW, CEP57, CEP72, CERS6, CFAP221, CFAP57, CHAF1B, CHCHD5, CHCHD7, CHIC2, CHMP5, CHST11, CIPC, CIRSR, CITED2, CLP1, CLTC,
CLVS1, CMBL, CNN2, CNOT8, CNST, CNTNAP5, COG1, COG2, COG8, COL11A1, COMMD3, COMMD3-BMI1, COMMD6, COPS4, COPS7A, COPS9, CORO1C, COTL1, COX16, COX5A, COX5B, COX7A2, CPEB3, CPPED1, CPS1,
CPSF2, CPSF7, CRADD, CRBN, CREB3, CROCC, CRYBB1, CSTF3, CTNNB1, CUL7, CWC15, CXXC4, CYP7B1, DBF4B, DCAF12, DCP1B, DDOST, DDX18, DDX21, DDX46, DEDD, DEGS1, DELE1, DENND2C, DENND4A,
DENND6B, DENR, DEPDC5, DET1, DHRS13, DHX38, DHX8, DIAPH1, DIDO1, DISP2, DKKL1, DLEU7, DLG4, DNAJA1, DNAJC11, DNAJC14, DNAJC21, DNALI1, DNLZ, DOLK, DOP1A, DPH1, DPP8, DPYD, DR1,
DRAP1, DRC2, DRG2, DSTYK, DUSP23, DUSP6, DYRK3, E2F4, E2F6, EARS2, EDIL3, EEA1, EEF1AKMT2, EEIG1, EFCAB14, EFCAB7, EIF1AD, EIF1B, EIF1B-AS1, EIF2D, EIF3G, EIF3H, EIF4G1, EIF6, ELAC2,
ELOVL4, ELOVL6, ELP3, EMG1, EMX2, ENGASE, ENOPH1, EOMES, EPAS1, EPB41L2, EPC1, EPHA1, EPN1, EPS8L1, ERCC6L2-AS1, EREG, ERF, ERGIC3, ERICH1, ERO1A, EXOC1, EXOC2, EXOSC1, FABP5P3, FAM120AOS,
FAM131A, FAM133B, FAM168A, FAM20B, FAM3C, FAM76B, FAN1, FANCE, FANCI, FASTKD5, FBXL4, FBXO16, FBXO22, FBXO38, FBXW5, FDX1, FEV, FHIP1B, FIBP, FIZ1, FKBP14, FKBP1A, FKBP1A-SDCBP2, FNDC4, FOXD1,
FRAT1, FRS2, FRS3, FUS, FYRD1, GAD2, GADD45A, GAN, GCC2, GFM1, GFM2, GGPS1, GJA3, GLI4, GLIPR1L1, GLRA3, GLRX3, GNAL, GNG3, GNS, GOT1, GOT2, GPATCH8, GPR107, GRM7,
GRPEL2, GSTCD, GTF2B, GUSBP1, GXYLT1, H3C2, HARS1, HARS2, HEBP2, HES7, HEY2, HIBADH, HIBCH, HIGD2B, HIPK1, HNRNPA2B1, HNRNPDL, HNRNPLL, HSPA4, HSPE1, HSPE1-MOB4, HSPG2, IER2, IFT122, IFT20,
ILK, IMPDH2, ING4, INO80, INO80C, INTS1, INTS10, INTS12, INTS4, IPO8, IPPK, IQCE, IREB2, IRF2, ISL2, ITGB3BP, ITPA, JAGN1, JRK, JUND, KCNH8, KCNJ11, KCTD18, KDELR3, KDM1A,
KDM4D, KIAA0586, KIF13B, KIF16B, KIF3B, KLF10, KNTC1, KRAS, KRT10-AS1, LAMP1, LAP3, LASP1, LCMT2, LCOR, LENG8, LINC00265, LINC01816, LMBR1, LNP1, LONP2, LOXL1, LRRC1, LRRC27, LRRC47, LSG1,
LSS, LYPLA2, LYRM4, LYSMD1, MAGI1, MALAT1, MAN2A1, MAOB, MAP1B, MAP3K11, MAPDA, MARCHF10, MARCHF5, MARCHF6, MARK3, MBD4, MBD5, MBLAC2, MCIDAS, MCM3AP-AS1, MCM8, MCRIP1, MCRIP2, MDC1, MDM4,
MED10, MED23, MED4, MED9, MEGF8, METTL18, METTL21A, MFSD12, MINDY3, MIPEP, MIR2277, MIR302A, MIR3175, MIR3180-4, MIR3180-5, MIR4453HG, MIR4515, MIR4519, MIR4651, MIR658, MITD1, MITF, MKKS, MLLT10, MMAA,
MMUT, MNT, MPP2, MPPED2, MRPL12, MRPL23, MRPL30, MRPS10, MRPS2, MRPS23, MRPS33, MSTO2P, MSX1, MTERF1, MTERF2, MTFP1, MTFR2, MTMR9, MTX3, MUS81, MYCBP2, MYO9A, N4BP3, NAA16, NACC1,
NAF1, NCAM1, NCAPH2, NCDN, NDRG1, NDUFB1, NDUFB7, NHLRC3, NIP7, NIPSNAP1, NKIRAS2, NKTR, NKX2-2, NLE1, NME1, NME1-NME2, NME7, NMRK2, NOCT, NOM1, NONO, NOS1AP, NOTCH3, NPLOC4, NR1D2,
NR4A2, NRCAM, NSA2, NTAN1, NTNG1, NUDT16L2P, NUP188, NUP54, NUS1, OBI1, OGA, ORAI2, ORC2, OSBPL1A, OSGIN2, OSR2, OTUD7B, PABPC1L, PAK1, PAK4, PANK2, PANK4, PARD6B, PARP1, PARS2,
PAX2, PAXBP1, PAXBP1-AS1, PCBP2, PCCA, PCM1, PCYT1A, PDCD11, PDCD6, PDE8A, PDIA6, PDSS2, PEX10, PEX12, PFDN5, PGBD2, PGBD4, PGD, PGM2, PHB2, PHF14, PHF23, PIGM, PIGP, PIMREG,
PINX1, PIP5KL1, PLA2G15, PLAGL1, PLAGL2, PLBD2, PLEKHA4, PLEKHA8, PLEKHJ1, PLIN5, PLOD3, PLPPR5, PNKD, PNMA1, POC1A, POFUT1, POLA2, POLE, POLI, POLR1C, POLR1H, POLR2A, POLR2C, POLR2J4, POLR3C,
POR, POU3F2, PPIL2, PPME1, PPP1R8, PPP1R9A, PPP3CB, PRDM5, PRELID2, PRICKLE4, PRKACA, PRKACB, PRKAG1, PRKN, PRKRA, PROS1, PROSER1, PRPF18, PRPF40B, PRR14L, PRSS30P, PRUNE2, PSMA6, PSMB7, PSMD3,
PSMG4, PTGER2, PTGES2, PTK2B, PTK7, PTMS, PTP4A2, PTPN6, PTPRE, PTPRK, PXK, PXMP2, QTMAN, R3HCC1, RAB2B, RAB5A, RAB7A, RABGGTA, RAD1, RAD50, RAD9B, RAI14, RANBP17, RAPGEF4, RARA,
RASGEF1B, RASSF2, RBFOX2, RBM25, RBMS2, RBPMS, REEP2, REL-DT, RFX2, RHOT2, RLF, RMDN1, RMND1, RMRP, RNF115, RNF139, RNF168, RNF216P1, RNF32, RNF4, RNF43, RNU11, RNU12, RP9P, RPF1,
RPL26, RPL32, RPL32P3, RPL6, RPS12, RPS14, RPS19, RPS19BP1, RPS2, RPS20, RPS3A, RPS7, RRP8, RRS1, RSBN1, RSPO2, RSRC2, RTKN, RWDD1, RWDD3, SAAL1, SASS6, SCARNA2, SCN3B, SCNM1,
SCO1, SCRN3, SDAD1, SDCBP, SDHAF2, SEC14L1, SEC62, SECISBP2, SEH1L, SELENOW, SEMA3C, SEMA5B, SEPTIN10, SERPINB1, SERPINB9, SETD3, SETDB1, SETX, SF3A3, SFRP2, SFXN2, SGCZ, SH2B1, SH3BP5L, SH3GL1,
SH3GL3, SIN3B, SIRT1, SKIL, SLC11A2, SLC16A10, SLC18A2, SLC25A22, SLC25A39, SLC25A4, SLC25A5-AS1, SLC25A6, SLC29A2, SLC30A6, SLC36A1, SLC39A13, SLC39A6, SLC66A1, SLC66A2, SLC9A1, SLC9A7P1, SLC9A8, SLC9D1, SLCO4C1, SLITRK4,
SLX9, SMARCD1, SMARCD2, SMCR8, SMPD1, SMPD2, SNCB, SNHG11, SNHG20, SNORD104, SNRNP200, SNRPA1, SNRPB2, SNRPE, SNTG2, SNX18, SOCS4, SOWAHC, SPATA24, SPHK2, SPIN1, SPOCD1, SPRED2, SPRYD4, SPRYD7,
SPSB2, SPTSSA, SRBD1, SREBF2, SRRM1, SRRM3, SRRM4, SRSF12, SSBP1, SSBP2, SSBP3, SSRP1, SSTR2, SSX2IP, ST3GAL5, ST6GALNAC6, STAG1, STAT1, STEAP2, STK11IP, STOML1, STRADA, STRN, STX10, SUPT4H1,
SURF4, SURF6, SVOP, SYDE2, SYN1, SYN3, SYNGR2, SYNJ1, SYT1, SYT5, SYTL2, TADA3, TAF1, TAF12, TAF1B, TARDBP, TBL1X, TBL3, TBX3, TCAF1, TCF7L2, TCTN3, TDP1, TEX2, TFAP2A,
TFB2M, TGFBI, THBS1, THOP1, TIMM10, TIMM9, TLN1, TMCC2, TMEM101, TMEM131, TMEM134, TMEM14B, TMEM161B, TMEM181, TMEM198B, TMEM222, TMEM74, TMEM87B, TMX4, TNFAIP1, TNFRSF12A, TNKS, TNPO3, TOB1, TOMM22,
TOMM70, TOP3A, TOPBP1, TOR1B, TOX4, TPI1P2, TPRKB, TPT1, TRAM1, TRAM2, TRAPPC5, TRAPPC6B, TRAPPC8, TRIM44, TRIM62, TRIP12, TRMT112, TRMT13, TRMT6, TRNT1, TSC22D4, TSKU, TSLIG3C, TSPAN4, TSTD1,
TTC14, TTC21B, TTC7A, TTC9B, TTF1, TUBB2A, TUFM, TUT4, TUT7, TVP23B, U2AF1, U2SURP, UBE2E3, UBE2J2, UBE2L3, UBE2Q2, UBE2Q2P1, UBE2Z, UBFD1, UBL3, UBLCP1, UBOX5, UBR1, UBR7, UBXN1,
UBXN6, UBXN8, UCHL3, ULK4, UPF3A, URM1, USE1, USP15, USP3, USP30, USP37, USP42, UTP18, UTP3, UXS1, VGF, VMA21, VPS25, VPS26A, VPS28, VPS29, VPS33B, VPS72, VTA1, WBP2,
WDFY1, WDFY3-AS2, WDHD1, WDR24, WDR36, WDR55, WDR7, WDR70, XRCC5, XTBD1, YAP1, YES1, YIPF3, YTHDF2, YWHAB, ZBTB37, ZBTB40, ZC2HC1A, ZC3H10, ZC3H18, ZC3H7B, ZCCHC12, ZCCHC4, ZCCHC9, ZDHHC16,
ZDHHC17, ZER1, ZFAND4, ZFP14, ZFP62, ZKSCAN1, ZKSCAN4, ZKSCAN7, ZKSCAN8, ZMIZ1, ZNF114, ZNF142, ZNF148, ZNF197, ZNF227, ZNF251, ZNF271P, ZNF3, ZNF35, ZNF354B, ZNF394, ZNF410, ZNF432, ZNF462, ZNF528,
ZNF598, ZNF622, ZNF623, ZNF629, ZNF646, ZNF652, ZNF668, ZNF671, ZNF696, ZNF707, ZNF740, ZNF767P, ZNF786, ZNHIT1, ZNHIT2, ZRANB2, ZSCAN12, ZSCAN23, ZSCAN25, ZSCAN30, ZSWIM4, ZYX
